# HLH domain binding

Organism: Macaca mulatta
Source: Gene Ontology annotations
Aspect: molecular function
Evidence codes: IEA electronic annotation

Binding to a Helix Loop Helix domain, a domain of 40-50 residues that occurs in specific DNA-binding proteins that act as transcription factors. The domain is formed of two amphipathic helices joined by a variable length linker region that can form a loop and it mediates protein dimerization.

Genes annotated directly (3):
- HES1 (hes family bHLH transcription factor 1): enables, IEA
- PKD2 (polycystin 2, transient receptor potential cation channel): enables, IEA
- SIRT1 (sirtuin 1): enables, IEA

Identifier: GO:0043398
Parent terms: is a protein domain specific binding
